# NONMMUG001050

Organism: Mus musculus
Source: miEAA, NPInter mature

microRNAs (2):
mmu-miR-542-3p, mmu-miR-15b-5p
